artery morphogenesis
Homo sapiens, miEAA, miRPathDB GO Biological process mature

microRNAs (21):
- hsa-miR-101-3p
- hsa-miR-140-5p
- hsa-miR-181a-5p
- hsa-miR-199a-5p
- hsa-miR-200c-3p
- hsa-miR-203a-3p
- hsa-miR-204-5p
- hsa-miR-206
- hsa-miR-21-5p
- hsa-miR-212-3p
- hsa-miR-296-5p
- hsa-miR-29a-3p
- hsa-miR-29b-1-5p
- hsa-miR-29b-3p
- hsa-miR-30b-5p
- hsa-miR-410-3p
- hsa-miR-503-5p
- hsa-miR-6789-5p
- hsa-miR-8053
- hsa-miR-9-3p
- hsa-miR-9-5p
